# dTMP biosynthetic process

Organism: Caenorhabditis elegans
Source: Gene Ontology annotations
Aspect: biological process
Evidence codes: IBA biological aspect of ancestor; IDA direct assay; IEA electronic annotation

The chemical reactions and pathways resulting in the formation of dTMP, deoxyribosylthymine monophosphate (2'-deoxyribosylthymine 5'-phosphate).

Genes annotated directly (2):
- tyms-1 (Thymidylate synthase): involved in, IDA PMID:16145941; IDA PMID:22072032; IEA; IBA
- ZK643.2 (putative deoxycytidylate deaminase): involved in, IBA

Further genes annotated to more specific terms (1):
thk-1

Identifier: GO:0006231
Synonyms: dTMP anabolism; dTMP biosynthesis; dTMP formation; dTMP synthesis
Parent terms: is a pyrimidine deoxyribonucleoside monophosphate biosynthetic process; is a pyrimidine deoxyribonucleotide biosynthetic process; is a dTMP metabolic process
Child terms with annotated genes: dTMP salvage (1)
